PD193750
Homo sapiens, Probes & Drugs

Targets (7):
- PSMB7 (proteasome 20S subunit beta 7): inhibitor; covalent
- PSMB5 (proteasome 20S subunit beta 5): cellular pActivity 5.85
- PSMB8 (proteasome 20S subunit beta 8): cellular pActivity 5.66
- PRE2: inhibitor; covalent
- PSMB10 (proteasome 20S subunit beta 10): cellular pActivity 6.46
- PUP1: inhibitor; covalent
- PSMB2 (proteasome 20S subunit beta 2): biochemical pActivity 5.7; cellular pActivity 8.09
